late embryonic arrest WBPhenotype:0000779
Caenorhabditis elegans, WormEnrichr library Phenotypes WormBase 2018

Set type: genes associated with a phenotype

Genes (79):
lsy-22, psf-3, F31C3.6, ego-5, ptr-2, prp-31, pqn-96, apg-1, cdt-1, hmp-2, taf-1, rba-1, cdk-9, rfl-1, sca-1, psf-2, skr-10, ints-4, crn-1, smo-1, let-502, hlh-2, teg-4, hmg-3, Y54E10BL.1,
med-2, rbpl-1, prp-17, ssl-1, srd-42, let-526, rpb-7, F55A3.7, glp-1, abtm-1, C13A2.8, mog-7, syf-1, rib-2, fzr-1, pop-1, sqv-7, taf-5, imb-3, ints-1, mek-2, skr-9, hut-1, pid-3, rpb-3,
ekl-4, let-504, C36B1.14, mfap-1, srz-4, tlf-1, Y54E10BR.2, sqv-8, mag-1, ints-8, bli-4, cdc-5L, pst-1, prp-4, sqv-3, let-49, spt-16, med-1, mex-3, sys-1, cir-1, skr-8, F33D11.10, vab-10, skr-1,
zen-4, sqv-2, skr-7, htz-1
